GO term: mitochondrial gene expression
Species: Candidozyma auris
Database: Gene Ontology annotations
Description: The process of transcribing and translating the mitochondrial genome (mtDNA) to produce at least a subset of oxidative phosphorylation (OXPHOS) proteins, 2 rRNAs, and mitochondrial tRNAs, which are critical for ATP production. Protein maturation is included when required to form an active form of a product from an inactive precursor form.
Identifier: GO:0140053
Parent terms: is a gene expression
Child terms with annotated genes: mitochondrial RNA processing (2); mitochondrial transcription (1); mitochondrial translation (6)
Aspect: biological process
Evidence codes: IEA electronic annotation

Genes annotated directly (1):
- B9J08_002980: acts upstream of or within, IEA

Further genes annotated to more specific terms (9):
B9J08_000293, B9J08_000638, B9J08_001068, B9J08_001568, B9J08_001702, B9J08_002044, B9J08_003242, B9J08_003727, B9J08_003749
